# GOMF_PHOSPHOLIPID_BINDING

Organism: Mus musculus
Source: MSigDB 2026.2.Mm, GO molecular function

phospholipid binding

Members (442):
Mcf2l Syt9 Kcnj2 Pla2g5 Sh3pxd2a Cyth3 Carmil2 Anxa1 Gabarapl2 Irgm2 Pla2g4f Pnpla3 Adap1 Chmp2a Spata18 Epdr1 Alox15 Raet1d Anxa9 Sptbn4 Arap1 Syt17 Lancl2 Cpne1 Tirap
Snx18 Acap2 Gsdma2 Cibar1 Sting1 Pemt Zfyve26 Kif16b Zfyve1 Phlda3 Hip1r Vamp2 Cpne3 Marcks Dysf Clvs1 Faah Golph3 Unc13a Rufy4 Ticam2 Gas6 Cps1 Dab2 Arfip2
Epn2 Pigu Anxa10 Zfyve28 Defb8 Npm1 Arhgap35 Defb3 Phlda2 Plekha8 Nlrp3 Arhgap26 Sdcbp2 Plek2 Osbpl10 Kcnj3 Gsdmc4 Jph2 Mapkap1 Sap30l Pla2g2d Gramd1b Adgrg1 Plin1 Vdac1
Atg2b F10 Plcb2 Appl2 Apoa1 Defb7 Map1lc3b Lpar1 Krit1 Sdcbp Nup62cl Nr5a2 Gpr119 Snx19 Rpe65 Bin2 Amer1 Plekha5 Irgm1 Frmpd2 Esyt3 Dennd1c Anxa3 Clint1 Sestd1
Cd300a Ceacam2 Rubcnl Pard3 Vnn1 Syt8 Gsdmc3 Ulbp1 Mtss2 Gltpd2 Axl Trem2 Lpar3 Exoc1 Dennd1a Svil Pltp Psap Fgd2 Unc13b Ophn1 Cpne7 Snx20 C1qa Phlda1
Hcn1 Arl6 Apoe Syt16 Fcho2 Twf2 Cert1 Plekha4 Plekhb2 Bdh1 Trpm3 Cgas Psd Thbs1 Mbl2 Zfyve19 Rph3a Wipi2 Plcb1 Prkci Snx11 Dab1 Pacsin3 Doc2b Pla2g4c
Kcnj1 Anxa6 Mtss1 Rasa4 Snx14 Pla2g2f Anxa4 Scin Pitpnm2 Pcyt1a Cpne6 Mbl1 Apba1 Dnm2 Myo10 Wdfy3 Sytl4 Fabp1 Unc13c Kcnq1 Pctp Mme Syt14 Sh3pxd2b Syt5
Pikfyve Plekhf1 Apoc3 Gle1 Psd2 Timd5 Plekhn1 Nrgn Anxa5 Nup62 Bin1 Frmpd4 Cpne4 Myo1b Gbf1 Sgip1 Osbpl5 Cd300lf Tpcn2 Nme3 Defb4 Rapgef6 Got2 Arap3 Snx9
Cpne8 Ucp1 Syt15 Snca Iqgap1 Wipi1 Nf1 Cidec Plekha3 Pla2g1b Timd6 Baiap3 Epn3 Defb6 Serpina5 Micall1 Lpar4 Cadps Cln6 Gsdma3 Thy1 Osbpl8 Slc9a1 Smpd3 Gpr12
Dpep1 Trim72 Rag2 Apoh Syt3 Syt2 Snx3 Rnf34 Sytl2 Atp13a2 Agap1 Amer2 Mfge8 Osbp Syt4 Cpne5 Gsn Abca1 F3 Dgka Hip1 Asap1 Myo1g Vps13b Gsdme
Dapp1 Gabarapl1 Anxa2 Bad Pacsin2 Fcgr4 Rcsd1 Pacsin1 Enthd1 Pla2g2c Rasa2 Ncf4 Vill Gsdmc2 Fermt2 Tiam1 Arhgap9 Snx27 Vil1 Snx4 Pon1 Pla2g2e Arhgap32 Epn1 Apom
Scarb1 Veph1 Ppt1 Sytl3 Pla2g7 Cptp Baiap2l2 Clvs2 Tpcn1 Nup35 Sptbn2 Ankfy1 Exoc7 Anxa13 Pla2g4e Golph3l Cpne9 Prex1 Map1b Esyt2 Wdr45 Pla2g4b Wdr45b Pclo Appl1
Defb5 Dnm1 Tecpr1 Vps36 Atp8b1 Arap2 Snx24 Pla2g4a Rab35 Plcd1 Flii Map1lc3a Nsfl1c Fzd7 Inppl1 Oc90 Cideb Snx12 Nr5a1 Syt13 Plin3 Deptor Adap2 Gabarap Pla2g4d
Ighm Bbs5 Sftpd Tulp1 Opa1 Adgrb1 Jchain Syt10 Bscl2 C1qc Apoa4 Timd4 Numb Apob Fchsd2 Ckmt2 Tln1 Pcyt1b Vdac2 Snx5 Jag1 Gsdma Fchsd1 Chmp3 Rubcn
Snx21 Fer1l6 Avil Ldlrap1 Gsdmd Syt6 Syt7 Gramd2a Dennd1b Plekha1 Gpaa1 C2cd5 Cidea Tpp1 Capg Uqcc3 Scarb2 Syt12 Ogt Btk Plekha2 Myof Pfn2 Apoa2 Pfn1
Rbsn Pitpna Twf1 Ttpa Wdfy1 Commd1 Myo1c Atg2a Arfip1 Gab2 Dab2ip Mark1 Amph Osbpl2 Racgap1 Obscn Washc2 Gap43 Apoa5 Rapgef2 Sytl5 Nme4 Anxa7 Eea1 Cavin2
Akt1 Plcz1 Iqgap2 Anxa8 Fundc2 Hspa8 Picalm Snx10 Aldob Zfyve9 Arhgap44 Actn2 Pirt Pigt Pitpnc1 Sptbn1 Rs1 Syt11 Otc Gsdmc Tom1 Hmgb1 Havcr1 Igtp C1qb
Ptafr Gltp Stoml2 Anxa11 Pick1 Rasgrp1 Epb41 Zfyve16 Esyt1 Pitpnm1 Pitpnb Pla2g10 Timd2 Cpne2 Snap91 Snx13 Syt1

Exact source: GO:0005543
